# Polyposis, Adenomatous Intestinal

Organism: Homo sapiens
Source: Harmonizome dataset DisGeNET Gene-Disease Associations
Set type: disease
Association: gene-disease associations curated from genetic association studies
Measurement: genetic association by data aggregation from genome-wide association and other genetic association studies

Genes (16):
- SOD2 (superoxide dismutase 2)
- CD44 (CD44 molecule (IN blood group))
- MCC (MCC regulator of Wnt signaling pathway)
- EGFR (epidermal growth factor receptor)
- PTGS2 (prostaglandin-endoperoxide synthase 2)
- NTHL1 (nth like DNA glycosylase 1)
- APC (APC regulator of Wnt signaling pathway)
- MSH3 (mutS homolog 3)
- LRG1 (leucine rich alpha-2-glycoprotein 1)
- GREM1 (gremlin 1, DAN family BMP antagonist)
- FMO3 (flavin containing dimethylaniline monoxygenase 3)
- F5 (coagulation factor V)
- AKT1 (AKT serine/threonine kinase 1)
- ITIH4 (inter-alpha-trypsin inhibitor heavy chain 4)
- MUTYH (mutY DNA glycosylase)
- CYP26A1 (cytochrome P450 family 26 subfamily A member 1)

Link: https://www.disgenet.org/browser/0/1/0/C2713442
